Relations of Saccharomyces cerevisiae CBP2 in curated interaction databases, through Pathway Commons

CBP2 interacts with CCR4 (BioGRID) [PMID 29158339]; IMD3 (IntAct) [PMID 16429126]; NAB2 (BioGRID) [PMID 19840948]; PAB1 (BioGRID) [PMID 22836166]; SSA1 (IntAct) [PMID 19536198].